CCN5 (Homo sapiens): relations recorded in curated interaction databases

CCN5 interacts with AMZ2 (BioGRID) [PMID 26186194]; CTU2 (BioGRID) [PMID 26186194]; ERP44 (BioGRID) [PMID 33961781]; HDAC1 (BioGRID) [PMID 21262769]; HDAC3 (BioGRID) [PMID 21262769]; HOXA1 (IntAct/BioGRID) [PMID 32296183]; ICAM1 (IntAct/BioGRID) [PMID 28514442, 33961781]; IGF1 (HPRD) [PMID 10358067]; IGF2 (HPRD) [PMID 10358067]; PITHD1 (BioGRID) [PMID 26186194]; TFAP2A (IntAct) [PMID 24835590]; TFAP2C (IntAct) [PMID 24835590]; THAP12 (BioGRID) [PMID 26186194]; TRIM68 (IntAct/BioGRID) [PMID 26186194, 28514442, 33961781]; UROS (BioGRID) [PMID 33961781].